RAC1 (Homo sapiens): relations recorded in curated interaction databases (part 1 of 2)

RAC1 interacts with AAAS (BioGRID) [PMID 31871319]; AARS1 (IntAct/BioGRID) [PMID 31980649]; AATF (IntAct) [PMID 32814053]; ABCB10 (BioGRID) [PMID 31871319]; ABCC1 (BioGRID) [PMID 31871319]; ABCC5 (BioGRID) [PMID 31871319]; ABCE1 (BioGRID) [PMID 31871319]; ABI1 (BioGRID) [PMID 31871319]; ABI2 (IntAct/DIP/BioGRID) [PMID 19363480, 31871319]; ABL2 (BioGRID) [PMID 31871319]; ACOT9 (IntAct/BioGRID) [PMID 31980649]; ACSL3 (BioGRID) [PMID 31871319]; ACTA1 (HPRD) [PMID 11027608]; ACTB (BioGRID/HPRD) [PMID 11027608]; ACTC1 (BioGRID) [PMID 31871319]; ADAM9 (BioGRID) [PMID 31871319]; ADCY9 (BioGRID) [PMID 31871319]; ADD1 (BioGRID) [PMID 31871319]; ADD2 (BioGRID) [PMID 31871319]; ADD3 (BioGRID) [PMID 31871319]; ADGRE5 (BioGRID) [PMID 31871319]; ADGRG6 (BioGRID) [PMID 31871319]; ADGRL1 (BioGRID) [PMID 31871319]; ADGRL2 (BioGRID) [PMID 31871319]; ADIPOR1 (BioGRID) [PMID 31871319].
RAC1 interacts with AFG3L2 (BioGRID) [PMID 31871319]; AGAP1 (BioGRID) [PMID 22453919]; AGAP2 (BioGRID) [PMID 22453919]; AGFG1 (BioGRID) [PMID 31871319]; AHCYL1 (BioGRID) [PMID 31871319]; AHCYL2 (BioGRID) [PMID 31871319]; AKAP12 (BioGRID) [PMID 31871319]; AKT1 (BioGRID/HPRD) [PMID 10617634]; ALDH3A2 (IntAct/BioGRID) [PMID 31871319, 31980649]; ALPL (BioGRID) [PMID 31871319]; ALS2 (IntAct) [PMID 21300063]; AMIGO2 (BioGRID) [PMID 31871319]; ANGPTL4 (IntAct) [PMID 21397862]; ANK3 (BioGRID) [PMID 31871319]; ANKRD26 (BioGRID) [PMID 31871319]; ANKS1A (BioGRID) [PMID 31871319]; ANO6 (BioGRID) [PMID 31871319]; ANTXR1 (BioGRID) [PMID 31871319]; ANXA1 (IntAct/BioGRID) [PMID 31980649]; ANXA11 (BioGRID) [PMID 26344197]; ANXA2 (IntAct/BioGRID) [PMID 31980649]; ANXA2P2 (IntAct) [PMID 31980649]; ANXA5 (IntAct/BioGRID) [PMID 31980649]; AP1B1 (BioGRID) [PMID 31871319]; AP2A2 (BioGRID) [PMID 31871319].
RAC1 interacts with AP2B1 (BioGRID) [PMID 31871319]; AP2M1 (BioGRID) [PMID 31871319]; APC (IntAct) [PMID 21311754]; APP (IntAct) [PMID 32814053]; ARAP1 (BioGRID) [PMID 32203420]; ARAP2 (BioGRID) [PMID 31871319, 32203420]; ARF5 (BioGRID) [PMID 31871319]; ARFIP2 (BIND/IntAct/BioGRID/HPRD) [PMID 8670882, 9312003, 11346801, 11478794, 21988832, 26264872 and 2 more]; ARHGAP1 (BioGRID) [PMID 9535855, 14749388, 31871319]; ARHGAP12 (BioGRID) [PMID 32203420]; ARHGAP15 (IntAct/BioGRID/HPRD) [PMID 12650940]; ARHGAP17 (BioGRID) [PMID 11431473]; ARHGAP20 (BioGRID) [PMID 32203420]; ARHGAP21 (BioGRID) [PMID 31871319]; ARHGAP22 (BioGRID) [PMID 32203420]; ARHGAP23 (BioGRID) [PMID 32203420]; ARHGAP24 (IntAct) [PMID 16862148]; ARHGAP27 (BioGRID) [PMID 15147912]; ARHGAP31 (IntAct/BioGRID/HPRD) [PMID 9786927, 20936779, 31871319, 32203420]; ARHGAP32 (BioGRID) [PMID 12446789, 12454018, 12819203, 31871319]; ARHGAP33 (IntAct/BioGRID) [PMID 20936779]; ARHGAP35 (BioGRID) [PMID 9535855, 32203420]; ARHGAP39 (BioGRID) [PMID 31871319, 32203420]; ARHGAP4 (BioGRID) [PMID 32203420]; ARHGAP42 (BioGRID) [PMID 31871319].
RAC1 interacts with ARHGAP44 (BioGRID) [PMID 11431473, 32203420]; ARHGAP45 (IntAct) [PMID 24086303]; ARHGAP5 (BioGRID) [PMID 31871319]; ARHGAP8 (BIND) [PMID 12944407]; ARHGAP9 (BioGRID) [PMID 32203420]; ARHGDIA (IntAct/BioGRID/HPRD) [PMID 9490022, 10346909, 10673424, 11368848, 11513578, 11513579 and 10 more]; ARHGDIB (IntAct/BioGRID) [PMID 21900206]; ARHGDIG (BIND/BioGRID/HPRD) [PMID 14764880, 35271311]; ARHGEF10 (BioGRID) [PMID 32203420]; ARHGEF11 (BioGRID) [PMID 31871319]; ARHGEF19 (IntAct) [PMID 18256687]; ARHGEF2 (BioGRID) [PMID 11595749]; ARHGEF25 (BioGRID) [PMID 12547822]; ARHGEF26 (BioGRID) [PMID 32203420]; ARHGEF4 (IntAct/BioGRID) [PMID 10947987, 20936779]; ARHGEF40 (BioGRID) [PMID 31871319]; ARHGEF6 (BIND/BioGRID) [PMID 15306850, 15649357, 19961560, 31871319]; ARHGEF7 (IntAct/DIP/BioGRID/HPRD) [PMID 14557270, 15306850, 16492808, 19961560, 24792722, 25150978 and 1 more]; ARL13B (BioGRID) [PMID 31871319]; ARL2BP (IntAct/BioGRID) [PMID 20936779]; ARL4A (BioGRID) [PMID 21930703]; ARL6IP5 (BioGRID) [PMID 31871319]; ARNT (BioGRID) [PMID 27684187]; ASAP1 (BioGRID) [PMID 31871319]; ATAD3A (BioGRID) [PMID 31871319].
RAC1 interacts with ATP11A (BioGRID) [PMID 31871319]; ATP13A1 (IntAct/BioGRID) [PMID 31980649]; ATP13A3 (BioGRID) [PMID 31871319]; ATP1A1 (BioGRID) [PMID 31871319]; ATP1B1 (BioGRID) [PMID 31871319]; ATP1B3 (BioGRID) [PMID 31871319]; ATP2A2 (IntAct/BioGRID) [PMID 31980649]; ATP2B1 (BioGRID) [PMID 31871319]; ATP5MF-PTCD1 (BioGRID) [PMID 31871319]; ATP5PO (BioGRID) [PMID 31980649]; ATP6AP2 (BioGRID) [PMID 31871319]; ATP7A (BioGRID) [PMID 31871319]; AUP1 (BioGRID) [PMID 31871319]; B2M (BioGRID) [PMID 31871319]; BAG6 (BioGRID) [PMID 21900206]; BAIAP2 (IntAct/BioGRID/HPRD) [PMID 11130076, 11157984, 11595749, 11696321, 12054568, 17003044 and 2 more]; BAIAP2L1 (BioGRID) [PMID 31871319]; BAP1 (BioGRID) [PMID 35446349]; BASP1 (BioGRID) [PMID 31871319]; BCAR1 (BioGRID) [PMID 33001583]; BCR (BioGRID) [PMID 9535855, 31871319]; BECN1 (IntAct) [PMID 32814053]; BIN1 (BioGRID) [PMID 31871319]; BIRC2 (IntAct/BioGRID) [PMID 22117219, 24276241, 25301945]; BIRC3 (BioGRID) [PMID 30948266].
RAC1 interacts with BLTP1 (BioGRID) [PMID 31871319]; BLTP3B (BioGRID) [PMID 35271311]; BMPR2 (BioGRID) [PMID 31871319]; BRAF (BioGRID) [PMID 31871319]; BRINP1 (IntAct/BioGRID) [PMID 21988832]; BRK1 (IntAct/DIP/BioGRID/HPRD) [PMID 12181570, 19363480, 31871319]; BSG (BioGRID) [PMID 31871319]; BST2 (BioGRID) [PMID 31871319]; C1QA (BioGRID) [PMID 25301945]; C1QBP (BioGRID) [PMID 31871319]; C1orf226 (BioGRID) [PMID 31871319]; C2CD2 (BioGRID) [PMID 31871319]; C2CD5 (BioGRID) [PMID 31871319]; CABLES1 (BioGRID) [PMID 31871319]; CALM1 (IntAct/BioGRID) [PMID 27173435, 31871319, 31980649, 35271311]; CALM2 (IntAct/BioGRID) [PMID 16512683, 27173435, 31871319, 31980649, 35271311]; CALM3 (IntAct/BioGRID) [PMID 27173435, 31871319, 31980649, 35271311]; CANX (BioGRID) [PMID 31871319]; CAPZB (BioGRID) [PMID 35271311]; CARMIL1 (BioGRID) [PMID 31871319]; CARMIL2 (BioGRID) [PMID 31871319]; CASK (BioGRID) [PMID 31871319]; CASKIN2 (BioGRID) [PMID 31871319]; CASP3 (HPRD) [PMID 11278572]; CASP7 (HPRD) [PMID 11278572].
RAC1 interacts with CAV1 (IntAct/BioGRID/HPRD) [PMID 15976327, 20460433, 22614015, 24625804, 27250250, 31871319]; CAVIN1 (BioGRID) [PMID 31871319]; CBARP (BioGRID) [PMID 31871319]; CC2D1A (BioGRID) [PMID 31871319]; CCDC115 (BioGRID) [PMID 31871319]; CCDC47 (BioGRID) [PMID 31871319]; CCDC8 (BioGRID) [PMID 31871319]; CCDC88A (BioGRID) [PMID 31871319]; CCM2 (BioGRID) [PMID 31871319]; CCNF (BioGRID) [PMID 36114006]; CD320 (BioGRID) [PMID 31871319]; CD44 (BioGRID) [PMID 31871319]; CD99 (BioGRID) [PMID 31871319]; CDC23 (IntAct/BioGRID) [PMID 25416956]; CDC34 (BioGRID) [PMID 29564676]; CDC42 (IntAct/DIP/BioGRID) [PMID 7493928, 21435037, 25150978, 31871319]; CDC42BPA (BioGRID) [PMID 31871319]; CDC42BPB (BioGRID) [PMID 31871319]; CDC42BPG (BioGRID/HPRD) [PMID 15194684]; CDC42EP1 (BioGRID) [PMID 31871319]; CDC42EP4 (BioGRID) [PMID 31871319]; CDC42SE1 (BioGRID/HPRD) [PMID 10816584]; CDC42SE2 (BioGRID/HPRD) [PMID 10816584, 31871319]; CDCA3 (BioGRID) [PMID 31871319]; CDH2 (BioGRID) [PMID 31871319].
RAC1 interacts with CDK2 (BioGRID) [PMID 21319273]; CDK5 (BioGRID) [PMID 31871319]; CEMIP2 (BioGRID) [PMID 31871319]; CEP55 (BioGRID) [PMID 31871319]; CEP89 (BioGRID) [PMID 31871319]; CFAP36 (IntAct/BioGRID) [PMID 20936779]; CFTR (IntAct) [PMID 29924966, 31324722, 36012204]; CHCHD3 (BioGRID) [PMID 31871319]; CHN1 (BioGRID/HPRD) [PMID 8496137, 32203420]; CHN2 (IntAct/BioGRID/HPRD) [PMID 11278894, 16628218, 32203420]; CIT (BioGRID) [PMID 8543060]; CKAP4 (BioGRID) [PMID 31871319]; CLCC1 (BioGRID) [PMID 31871319]; CLCN7 (BioGRID) [PMID 31871319]; CLDN3 (BioGRID) [PMID 31871319]; CLDND1 (BioGRID) [PMID 31871319]; CLIP1 (BioGRID) [PMID 12110184]; CLNS1A (BioGRID) [PMID 22939629]; CLTC (BioGRID) [PMID 21291504, 31871319]; CMIP (BioGRID) [PMID 31871319]; CMPK1 (BioGRID) [PMID 31871319]; CNNM3 (BioGRID) [PMID 31871319]; CNP (BioGRID) [PMID 31871319]; CNPY3 (BioGRID) [PMID 36966971]; COBL (BioGRID) [PMID 31871319].
RAC1 interacts with COG5 (IntAct/BioGRID) [PMID 20936779]; COMMD10 (BioGRID) [PMID 35271311]; COPE (BioGRID) [PMID 27684187]; COPS8 (HPRD) [PMID 15304341]; CORO1C (BioGRID) [PMID 25074804]; COX4I1 (BioGRID) [PMID 35271311]; COX5A (BioGRID) [PMID 35271311]; COX5B (BioGRID) [PMID 35271311]; COX6C (IntAct/BioGRID) [PMID 27173435, 35271311]; CPD (BioGRID) [PMID 31871319]; CPNE8 (BioGRID) [PMID 31871319]; CPT1A (IntAct/BioGRID) [PMID 31980649]; CRELD2 (IntAct) [PMID 21900206]; CSE1L (IntAct/BioGRID) [PMID 31871319, 31980649]; CSN2 (IntAct/BioGRID) [PMID 20936779]; CSNK1A1 (BioGRID) [PMID 27684187]; CSNK1G3 (BioGRID) [PMID 31871319]; CSNK2A2 (BioGRID) [PMID 35271311]; CTDSP1 (BioGRID) [PMID 31871319]; CTNNA1 (BioGRID) [PMID 31871319]; CTNNAL1 (BioGRID) [PMID 31871319]; CTNNB1 (BioGRID) [PMID 27345400, 27684187, 31871319]; CTNND1 (BioGRID) [PMID 31871319]; CXADR (BioGRID) [PMID 31871319]; CXCR4 (BioGRID) [PMID 31871319].
RAC1 interacts with CYB5R3 (BioGRID) [PMID 31536960]; CYBA (DIP/HPRD) [PMID 11258927, 12716910, 19641494]; CYBB (DIP/HPRD) [PMID 11258927, 11893732, 19641494]; CYCS (IntAct/BioGRID) [PMID 31980649]; CYFIP1 (IntAct/DIP/BioGRID/HPRD) [PMID 9417078, 19363480, 21107423, 31871319]; CYFIP2 (BioGRID/HPRD) [PMID 12181570, 31871319]; CYP1B1 (BioGRID) [PMID 31871319]; DAAM1 (BioGRID) [PMID 31871319]; DAB2 (BioGRID) [PMID 31871319]; DAB2IP (BioGRID) [PMID 31871319]; DAG1 (BioGRID) [PMID 31871319]; DAZAP1 (BioGRID) [PMID 26344197]; DCBLD1 (BioGRID) [PMID 31871319]; DDX28 (IntAct/BioGRID) [PMID 31980649]; DDX31 (BioGRID) [PMID 31871319]; DDX3X (BioGRID) [PMID 19961560]; DDX50 (BioGRID) [PMID 31871319]; DDX52 (BioGRID) [PMID 31871319]; DDX56 (BioGRID) [PMID 31871319]; DEF6 (BIND/BioGRID) [PMID 15023524]; DENND4C (BioGRID) [PMID 31871319]; DEPDC1B (BioGRID) [PMID 31871319]; DERL1 (IntAct/BioGRID) [PMID 31980649]; DHCR7 (BioGRID) [PMID 31871319]; DHRS2 (HPRD) [PMID 11438723].
RAC1 interacts with DHRS7B (BioGRID) [PMID 31871319]; DIAPH1 (BioGRID/HPRD) [PMID 11590143, 31871319]; DIAPH2 (BioGRID) [PMID 31871319]; DIAPH3 (BioGRID) [PMID 15085137, 31871319]; DLG1 (BioGRID) [PMID 31871319]; DLG5 (BioGRID) [PMID 31871319]; DLGAP4 (BioGRID) [PMID 31871319]; DMPK (BioGRID) [PMID 10869570]; DNAJA2 (BioGRID) [PMID 31871319]; DNMBP (BioGRID) [PMID 32203420]; DOCK1 (BIND/IntAct/BioGRID/HPRD) [PMID 9808620, 12134158, 15247908, 15723800, 25468898, 26344197 and 1 more]; DOCK11 (BioGRID) [PMID 31871319]; DOCK2 (IntAct/DIP/BioGRID/HPRD) [PMID 10559471, 12134158, 14737186, 15723800]; DOCK3 (BioGRID) [PMID 32203420]; DOCK4 (BioGRID) [PMID 31871319]; DOCK5 (BioGRID) [PMID 31871319]; DOCK6 (BioGRID) [PMID 31871319]; DOCK7 (BioGRID) [PMID 18426980, 31871319]; DOCK8 (BioGRID) [PMID 15304341]; DOCK9 (BioGRID) [PMID 31871319]; DSC2 (BioGRID) [PMID 31871319]; DSG2 (BioGRID) [PMID 31871319]; DSG4 (BioGRID) [PMID 35271311]; DST (BioGRID) [PMID 31871319]; DTNA (BioGRID) [PMID 31871319].
RAC1 interacts with DUSP23 (BioGRID) [PMID 27432908]; DVL1 (HPRD) [PMID 12533515]; DVL2 (HPRD) [PMID 12533515, 15262978]; E2F4 (BioGRID) [PMID 35253629]; ECT2 (BioGRID) [PMID 32929379]; EED (BioGRID) [PMID 24457600]; EEF1A1 (BioGRID) [PMID 19961560]; EEF2 (IntAct/BioGRID) [PMID 31980649]; EFNB1 (BioGRID) [PMID 31871319]; EFNB2 (BioGRID) [PMID 31871319]; EFR3A (BioGRID) [PMID 31871319]; EFR3B (BioGRID) [PMID 31871319]; EGFR (BioGRID) [PMID 31871319]; EGLN3 (BioGRID) [PMID 26972000]; EHBP1 (BioGRID) [PMID 31871319]; EHBP1L1 (BioGRID) [PMID 31871319]; EHD2 (BioGRID) [PMID 31871319]; EHD4 (BioGRID) [PMID 31871319]; EIF2AK2 (IntAct/HPRD) [PMID 7738010]; ELFN2 (BioGRID) [PMID 31871319]; ELMO1 (IntAct/DIP) [PMID 14737186, 15247908, 15723800]; ELMO2 (BioGRID) [PMID 31871319]; EMC1 (BioGRID) [PMID 31871319]; EMC2 (BioGRID) [PMID 31871319]; EMC3 (BioGRID) [PMID 31871319].
RAC1 interacts with EMD (BioGRID) [PMID 31871319]; ENAH (BioGRID) [PMID 19277120]; EPB41L1 (BioGRID) [PMID 31871319]; EPB41L3 (BioGRID) [PMID 31871319]; EPB41L4B (BioGRID) [PMID 31871319]; EPB41L5 (BioGRID) [PMID 31871319]; EPHA2 (BioGRID) [PMID 31871319]; EPHA5 (BioGRID) [PMID 31871319]; EPHA7 (BioGRID) [PMID 31871319]; EPHB4 (BioGRID) [PMID 31871319]; EPS8 (BioGRID) [PMID 31871319]; ERBIN (BioGRID) [PMID 31871319]; ERLIN1 (BioGRID) [PMID 31871319]; ESR1 (IntAct/BioGRID) [PMID 31527615]; ESR2 (BioGRID) [PMID 29509190]; ESYT1 (BioGRID) [PMID 31871319]; ESYT2 (BioGRID) [PMID 31871319]; ETF1 (BioGRID) [PMID 31871319]; EXOC3 (BioGRID) [PMID 31871319]; EZR (IntAct/BioGRID) [PMID 31980649]; FAF2 (BioGRID) [PMID 31871319]; FAM131B (BioGRID) [PMID 31871319]; FAM13A (BioGRID) [PMID 32203420]; FAM13B (BioGRID) [PMID 32203420]; FAM169A (BioGRID) [PMID 31871319].
RAC1 interacts with FAM171A1 (BioGRID) [PMID 31871319]; FAM171A2 (BioGRID) [PMID 31871319]; FAM171B (BioGRID) [PMID 31871319]; FAM83B (BioGRID) [PMID 31871319]; FAM91A1 (BioGRID) [PMID 31871319]; FANCD2 (BioGRID) [PMID 31180492]; FARP1 (BioGRID) [PMID 31871319]; FARSB (IntAct/BioGRID) [PMID 31980649]; FASN (IntAct/BioGRID) [PMID 31980649]; FAT1 (IntAct/BioGRID) [PMID 31871319, 31980649]; FBF1 (BioGRID) [PMID 31871319]; FCHO2 (BioGRID) [PMID 31871319]; FDFT1 (IntAct/BioGRID) [PMID 31980649]; FERMT2 (BioGRID) [PMID 31871319]; FGD5 (BioGRID) [PMID 32203420]; FHOD1 (IntAct/BioGRID/HPRD) [PMID 11590143, 15642356, 18786395]; FIBP (BioGRID) [PMID 31871319]; FICD (IntAct/DIP) [PMID 22266942]; FLNA (HPRD) [PMID 10051605]; FLNB (IntAct/BioGRID) [PMID 19270716]; FLOT1 (BioGRID) [PMID 31871319]; FLOT2 (BioGRID) [PMID 31871319]; FLRT2 (BioGRID) [PMID 31871319]; FLVCR1 (BioGRID) [PMID 31871319]; FMN2 (BioGRID) [PMID 29659741, 31871319].
RAC1 interacts with FMNL1 (BioGRID/HPRD) [PMID 10958683, 31871319]; FMNL2 (BioGRID) [PMID 31871319]; FMR1 (BioGRID) [PMID 35271311]; FN1 (IntAct/BioGRID) [PMID 19738201]; FNBP1 (BioGRID) [PMID 31871319]; FNBP1L (BioGRID) [PMID 31871319]; FRK (IntAct) [PMID 17318185]; FRS2 (BioGRID) [PMID 31871319]; FTSJ1 (BioGRID) [PMID 31871319]; FYN (BioGRID) [PMID 31871319]; FZD6 (BioGRID) [PMID 31871319]; GAB1 (BioGRID) [PMID 31871319]; GABPB1 (IntAct) [PMID 32814053]; GARRE1 (BioGRID) [PMID 31871319]; GBF1 (IntAct/BioGRID) [PMID 31980649]; GDI1 (HPRD) [PMID 8491184]; GEM (IntAct) [PMID 30833792]; GIT1 (BioGRID) [PMID 19961560, 31871319]; GIT2 (BioGRID) [PMID 31871319]; GJA1 (BioGRID) [PMID 31871319]; GMIP (BioGRID) [PMID 32203420]; GNA11 (BioGRID) [PMID 31871319]; GNAI2 (BioGRID) [PMID 31871319]; GNAS (BioGRID) [PMID 31871319]; GNB4 (BioGRID) [PMID 31871319].
RAC1 interacts with GOLGA7 (BioGRID) [PMID 31871319]; GOLGA8R (BioGRID) [PMID 31871319]; GOLT1B (IntAct/BioGRID) [PMID 31980649]; GORASP2 (BioGRID) [PMID 31871319]; GPRC5A (BioGRID) [PMID 31871319]; GPRIN1 (BioGRID) [PMID 31871319]; GRB2 (IntAct/BioGRID) [PMID 28514442, 31980649]; GRN (BioGRID) [PMID 21988832]; GRWD1 (BioGRID) [PMID 31871319]; GSTP1 (IntAct/BioGRID) [PMID 31980649]; GTPBP6 (BioGRID) [PMID 31871319]; H2AZ2 (BioGRID) [PMID 31871319]; H3C1 (BioGRID) [PMID 19961560, 36089195]; H3C10 (BioGRID) [PMID 19961560, 36089195]; H3C11 (BioGRID) [PMID 19961560, 36089195]; H3C12 (BioGRID) [PMID 19961560, 36089195]; H3C2 (BioGRID) [PMID 19961560, 36089195]; H3C3 (BioGRID) [PMID 19961560, 36089195]; H3C4 (BioGRID) [PMID 19961560, 36089195]; H3C6 (BioGRID) [PMID 19961560, 36089195]; H3C7 (BioGRID) [PMID 19961560, 36089195]; H3C8 (BioGRID) [PMID 19961560, 36089195]; HABP2 (BioGRID) [PMID 35831314]; HACD3 (BioGRID) [PMID 10747961, 31871319]; HACE1 (IntAct/BioGRID) [PMID 22036506, 22614015, 23864022, 26343856, 28317937, 29362425 and 1 more].
RAC1 interacts with HADHB (BioGRID) [PMID 31536960]; HASPIN (IntAct/BioGRID) [PMID 32707033]; HDAC6 (BioGRID) [PMID 35676659]; HDAC7 (IntAct/BioGRID) [PMID 32296183]; HDLBP (BioGRID) [PMID 36244648]; HIGD1A (IntAct/BioGRID) [PMID 31980649]; HIP1 (BioGRID) [PMID 31871319]; HLA-A (BioGRID) [PMID 31871319]; HLA-B (BioGRID) [PMID 31871319]; HLA-C (BioGRID) [PMID 31871319]; HMGB1 (IntAct/BioGRID) [PMID 31980649, 32203420]; HMGB1P1 (IntAct) [PMID 31980649]; HMGB3 (IntAct/BioGRID) [PMID 31980649]; HPS4 (IntAct/BioGRID) [PMID 20936779]; HSCB (IntAct/BioGRID) [PMID 28380382]; HSD17B10 (IntAct/BioGRID) [PMID 29128334, 31871319]; HSPA12A (BioGRID) [PMID 31871319]; HSPA1A (BioGRID) [PMID 32687490]; HSPA1B (BioGRID) [PMID 32687490]; HSPA7 (BioGRID) [PMID 32687490]; HSPA8 (BioGRID) [PMID 32687490]; HSPB1 (IntAct/BioGRID) [PMID 31980649]; HSPBP1 (IntAct/BioGRID) [PMID 31980649]; HSPE1 (IntAct/BioGRID) [PMID 31980649]; HTRA2 (IntAct/BioGRID) [PMID 31617661].
RAC1 interacts with HTT (IntAct) [PMID 17500595]; HUWE1 (IntAct/BioGRID) [PMID 31980649]; ICMT (HPRD) [PMID 12006387]; IFNGR1 (BioGRID) [PMID 31871319]; IGBP1 (BioGRID) [PMID 22939629]; IGF2R (BioGRID) [PMID 31871319]; IGSF3 (BioGRID) [PMID 31871319]; IL18 (BioGRID) [PMID 33961781]; IL1RAP (BioGRID/HPRD) [PMID 11416133, 31871319]; IL32 (BioGRID) [PMID 31871319]; IL6ST (BioGRID) [PMID 31871319]; ILK (BioGRID) [PMID 31871319]; IMMP2L (IntAct/BioGRID) [PMID 31617661]; IMMT (BioGRID) [PMID 31871319]; INF2 (BioGRID) [PMID 31871319]; INPPL1 (BioGRID) [PMID 31871319]; IPO4 (BioGRID) [PMID 31871319]; IPO7 (IntAct/BioGRID) [PMID 31980649]; IPO8 (IntAct/BioGRID) [PMID 31980649]; IQCB1 (IntAct/BioGRID) [PMID 27173435]; IQGAP1 (IntAct/BioGRID/HPRD) [PMID 8670801, 8702968, 8798539, 9535855, 12110184, 18809683 and 10 more]; IQGAP2 (IntAct/BioGRID/HPRD) [PMID 8702968, 8756646, 19961560, 27173435, 31871319, 35271311]; IQGAP3 (IntAct/BioGRID) [PMID 19961560, 27173435, 31871319]; IQSEC2 (IntAct/BioGRID) [PMID 27173435]; IRS4 (BioGRID) [PMID 31871319].
RAC1 interacts with ITCH (BioGRID) [PMID 31871319]; ITGA1 (BioGRID) [PMID 31871319]; ITGA2 (BioGRID) [PMID 31871319]; ITGA3 (BioGRID) [PMID 31871319]; ITGA4 (BioGRID) [PMID 22623428]; ITGA5 (BioGRID) [PMID 31871319]; ITGA6 (BioGRID) [PMID 31871319]; ITGAV (BioGRID) [PMID 31871319]; ITGB1 (BioGRID) [PMID 31871319]; ITGB1BP1 (BioGRID) [PMID 31871319]; ITGB5 (BioGRID) [PMID 31871319]; ITGB8 (BioGRID) [PMID 31871319]; JAG1 (BioGRID) [PMID 31871319]; JAK1 (BioGRID) [PMID 31871319]; JPH1 (BioGRID) [PMID 31871319]; JUN (IntAct) [PMID 25609649, 32814053]; JUP (BioGRID) [PMID 31871319]; KALRN (BioGRID) [PMID 9139723, 21483438]; KCNJ12 (BioGRID) [PMID 31871319]; KCTD17 (IntAct) [PMID 32814053]; KDELR1 (IntAct/BioGRID) [PMID 31980649]; KIAA1549 (BioGRID) [PMID 31871319]; KIAA2013 (IntAct/BioGRID) [PMID 31980649]; KIDINS220 (BioGRID) [PMID 31871319]; KIF14 (BioGRID) [PMID 31871319].
RAC1 interacts with KIF26B (BioGRID) [PMID 31871319]; KIRREL1 (BioGRID) [PMID 31871319]; KPNA1 (BioGRID) [PMID 31871319]; KPNA2 (BioGRID) [PMID 19961560]; KPNA4 (IntAct/BioGRID) [PMID 20936779]; KPNA6 (IntAct/BioGRID) [PMID 20936779]; KPNB1 (BioGRID) [PMID 19961560]; KRAS (BioGRID) [PMID 27684187]; KRIT1 (BioGRID) [PMID 31871319]; KRT19 (BioGRID) [PMID 27345400]; KRT40 (IntAct/BioGRID) [PMID 25416956]; KTN1 (BioGRID/HPRD) [PMID 8769096]; L3MBTL3 (IntAct) [PMID 32814053]; LACC1 (IntAct/BioGRID) [PMID 28514442, 33961781]; LAMTOR1 (BioGRID) [PMID 31871319]; LAMTOR5 (BioGRID) [PMID 31871319]; LATS1 (IntAct/BioGRID) [PMID 20936779]; LBR (IntAct/BioGRID) [PMID 31871319, 31980649]; LEMD3 (BioGRID) [PMID 31871319]; LGALS1 (BioGRID) [PMID 26344197, 31871319]; LGR4 (BioGRID) [PMID 31871319]; LIMA1 (IntAct/BioGRID) [PMID 26496610]; LIN7A (BioGRID) [PMID 31871319]; LLGL1 (BioGRID) [PMID 31871319]; LLGL2 (IntAct/BioGRID) [PMID 31980649].
RAC1 interacts with LMAN1 (BioGRID) [PMID 31871319]; LMNB1 (BioGRID) [PMID 19961560, 31871319]; LMNB2 (BioGRID) [PMID 31871319]; LNPEP (BioGRID) [PMID 31871319]; LONP1 (BioGRID) [PMID 31871319]; LPCAT1 (BioGRID) [PMID 31871319]; LRBA (BioGRID) [PMID 31871319]; LRCH3 (BioGRID) [PMID 31871319]; LRP10 (BioGRID) [PMID 31871319]; LRP2 (BioGRID) [PMID 18426980]; LRP4 (BioGRID) [PMID 31871319]; LRP5 (BioGRID) [PMID 31871319]; LRPPRC (IntAct/BioGRID) [PMID 27173435]; LRRC59 (BioGRID) [PMID 31871319]; LRRC8A (BioGRID) [PMID 31871319]; LRRK2 (IntAct/BioGRID) [PMID 21454543, 24687852, 31046837]; LSR (BioGRID) [PMID 31871319]; LTBP3 (BioGRID) [PMID 21988832]; LTBP4 (BioGRID) [PMID 21988832]; LYN (BioGRID) [PMID 31871319]; LZTS2 (IntAct/BioGRID) [PMID 25416956]; MACF1 (BioGRID) [PMID 31871319]; MAGEB2 (IntAct/BioGRID) [PMID 31980649]; MAGI1 (IntAct/BioGRID) [PMID 20936779]; MAP2K1 (IntAct/BioGRID) [PMID 31980649].
RAC1 interacts with MAP2K2 (BioGRID) [PMID 31871319]; MAP3K10 (BioGRID) [PMID 9427749]; MAP3K11 (BioGRID/HPRD) [PMID 9427749, 31871319]; MAP3K4 (BioGRID/HPRD) [PMID 9079650, 9305638]; MAP4K4 (BioGRID) [PMID 31871319]; MAP4K5 (BioGRID) [PMID 31871319]; MAPK8 (IntAct) [PMID 25284480]; MAPK8IP2 (IntAct) [PMID 32814053]; MAPT (IntAct) [PMID 35063084]; MARCKS (BioGRID) [PMID 31871319]; MARCKSL1 (BioGRID) [PMID 31871319]; MARK2 (BioGRID) [PMID 31871319]; MARK3 (BioGRID) [PMID 31871319]; MARVELD2 (BioGRID) [PMID 31871319]; MBOAT7 (BioGRID) [PMID 31871319]; MCAM (BioGRID) [PMID 31871319]; MCF2 (BioGRID) [PMID 32203420]; MCF2L (BioGRID/HPRD) [PMID 7957046, 14701795, 31871319, 32203420]; MCM3AP (IntAct/BioGRID) [PMID 20936779]; MCU (IntAct/BioGRID) [PMID 31980649, 35271311]; MDFI (IntAct/BioGRID) [PMID 32296183]; MDN1 (BioGRID) [PMID 31871319]; MELK (BioGRID) [PMID 31871319]; MET (BioGRID) [PMID 31871319]; METAP2 (HPRD) [PMID 7738010].